MITF (melanocyte inducing transcription factor)
Homo sapiens, ChEA3 tissue library, cervix

Content: genes co-expressed with the factor in samples of this tissue

Co-expressed genes (300):
RXFP1, TMEM35A, DPP4, PTN, STMN2, LRRC17, RSPO2, SGIP1, ADCY8, ASTN1, TMEM252, CTHRC1, CTSK, FIBIN, MGP, ALDH1A2, COL21A1, NAP1L3, EDA2R, GNA14, FAP, DIXDC1, AKAP19, CDO1, LUM,
PCDHGA12, BRINP1, PRSS35, CHRM2, DOK5, GPNMB, CCDC178, NLGN1, TMEM200A, TMEM215, MFAP4, TMEM132D, XG, LRCH2, RSPO1, STON1, CATSPERT, GREM1, TCEAL7, KCND2, PDGFD, CCL11, PAMR1, PKIG, HEPH,
SELENOP, MOXD1, MMP2, NEFM, HSPB2-C11orf52, KCNK2, CASP12, COL14A1, CTSO, ADGRL4, MTCL3, PCDHGB7, CALD1, OLFML3, KRTAP1-5, RCAN2, PLXDC2, ACSS3, SPHKAP, HYDIN2, HSPB2, CORO2B, SPOCK1, SPON2, IL33,
ARHGAP24, VIM, UBL3, SFRP1, PKD2, GTF2A1L, PCDHGA3, SPATA18, LRRN1, PALLD, DNAI3, TENM4, TRPA1, EPS8, RP13-565O16.2, GRIA3, ALDH1A1, RP11-703I16.3, POSTN, PTGDR, ABCA6, VAT1L, DCN, ST8SIA2, LRFN5,
MFAP5, MYZAP, HOXD12, EMILIN1, COL24A1, TMSB15A, PCDHGB4, NDN, ZNF521, HPSE2, CNRIP1, TMEFF1, PDZRN3, PRR16, TMEM204, DACT1, TMOD1, COL6A3, HOXD13, DRAM1, RP11-798K23.5, C14orf132, CSRNP3, APPL2, TIMP2,
PNMA8B, PCDH10, PCDHB5, LOC100421166, ZNF502, PCDHA6, PROS1, METTL24, SNX9, RECK, SNAP91, DCAF12L2, PTGER2, GNG8, ANK2, F2R, KIAA1755, PCDH18, RAB9B, PCDHGA11, PLPP4, HOXA13, C1S, RBMXP4, NR2F2,
FAM162B, PTGFR, LRRN4CL, C1QTNF5, SGCD, MDK, FRZB, HSD17B14, PTGES3P1, KCNT2, BEX4, LIMS4, MMP23A, DACH1, THY1, ABCA9, CDH13, WNT2, EFEMP2, USP9YP21, CYBRD1, PARVA, AMOT, RBM24, TCEAL2,
B3GALNT2P1, KANK2, CYS1, H2BW2, FNDC4, RND3, TBC1D3E, NR0B1, PURG, ZNF454, LL0XNC01-240C2.1, RNF144A, SULF1, IL17RD, MAP1A, STRADB, ADAMTS7, TCF4, TCEAL5, MEGF10, NPR2, MAGED4, GTF2IP4, CNTN6, MRAS,
CLDN11, LTBP2, COL1A2, BEND6, THBS2, CEMIP, MIMS2, KIDINS220, PCDHB3, CDH11, MAGEH1, PCDHA2, PRRX1, CTTNBP2, CLIP3, MAP1B, HMCN1, GPRASP2, SRPX2, LOX, TEK, COL6A6, PDGFC, RP11-848P1.7, AEBP1,
MKX, CPXM1, SERPING1, SNX30, ISLR, BCL2L10, MEX3B, MAGED4B, POMC, AP000349.1, AP000349.2, TPST1, PCDHA3, PCDHGB2, MSTN, C8orf48, OLFML1, PCDHB7, FAM114A1, ANGPTL2, ZNF804A, PCDHGA4, TMEM150C, COL6A2, EVX2,
ZMAT4, ATP5PBP5, SNCAIP, ETV1, COL6A1, OR7E102P, CDK19, MAN1A1, MMP3, PBXIP1, ADAM33, ZC2HC1A, CNTNAP3P1, NIPAL2, WT1, TAC1, PRKG2, FGF7, FAT3, MXRA8, PCDHA7, PAM, C1QTNF7, MTATP6P16, GOLGA6L5P,
RP11-578F21.10, RHOJ, LHFPL3, CLIC4, HSPB6, MAGEL2, GSC, SPOCK3, ZEB1, PLEKHA4, OSBPL1A, MAPK10, GSTA4, PXK, FBLN5, RP5-981L23.2, SERPINF1, TSPYL5, FAM131B, ASPN, HFM1, RP4-798A17.5, CCNG1, HS3ST5, DPYSL3
